Organism: Dictyostelium discoideum
Source: Gene Ontology annotations
Aspect: cellular component
Evidence codes: IBA biological aspect of ancestor; IEA electronic annotation

Genes annotated directly (2):
- DDB_G0285901 (Vps53-like domain-containing protein): part of, IEA; IBA
- vps54 (vacuolar protein sorting 54 family protein): part of, IEA; IBA

Genes annotated directly: part of, IBA (4):
vps52A vps52C DDB_G0287445 vps52B

GO term: GARP complex
A quatrefoil tethering complex required for retrograde traffic from the early endosome back to the late Golgi and biogenesis of cytoplasmic vesicles.
Identifier: GO:0000938
Synonyms: Golgi associated retrograde protein complex; VFT tethering complex; Vps fifty three tethering complex
Parent terms: is a vesicle tethering complex; part of Golgi apparatus; part of cytoplasmic vesicle
